Erythropoietic Protoporphyria, X-Linked Dominant
Rattus norvegicus, Rat Genome Database disease ontology annotations

Identifier: DOID:9008396
Synonyms: ERYTHROHEPATIC PROTOPORPHYRIA, X-LINKED; XLDPP; XLDPT; XLEPP; X-LINKED ERYTHROPOIETIC PROTOPORPHYRIA
Parent terms: is a X-linked dominant disease; is a erythropoietic protoporphyria
Evidence codes: ISO sequence orthology

Genes annotated directly (1):
- Alas2 (5'-aminolevulinate synthase 2): ISO from OMIM; ISO from ClinVar PMID:16446107; ISO PMID:23263862 | disease progression, ISO PMID:18760763
